# IRAK2 (interleukin 1 receptor associated kinase 2)

Organism: Homo sapiens
Source: KEA3, HIPPIE library
Content: binding partners from HIPPIE

Interacting proteins (46):
- ARAF (A-Raf proto-oncogene, serine/threonine kinase)
- BAG3 (BAG cochaperone 3)
- CCDC47 (coiled-coil domain containing 47)
- CDC37 (cell division cycle 37, HSP90 cochaperone)
- COQ8A (coenzyme Q8A)
- DDR1 (discoidin domain receptor tyrosine kinase 1)
- FASTKD5 (FASTK mitochondrial RNA regulator 5)
- HSP90AA1 (heat shock protein 90 alpha family class A member 1)
- HSP90AB1 (heat shock protein 90 alpha family class B member 1)
- IKBKB (inhibitor of nuclear factor kappa B kinase subunit beta)
- IL1R1 (interleukin 1 receptor type 1)
- IL1RAP (interleukin 1 receptor accessory protein)
- IQCB1 (IQ motif containing B1)
- IQSEC1 (IQ motif and Sec7 domain ArfGEF 1)
- IRAK1 (interleukin 1 receptor associated kinase 1)
- IRAK2 (interleukin 1 receptor associated kinase 2)
- IRAK3 (interleukin 1 receptor associated kinase 3)
- IRAK4 (interleukin 1 receptor associated kinase 4)
- MYD88 (MYD88 innate immune signal transduction adaptor)
- N4BP2L2 (NEDD4 binding protein 2 like 2)
- NGFR (nerve growth factor receptor)
- NT5C3A (5'-nucleotidase, cytosolic IIIA)
- PELI1 (pellino E3 ubiquitin protein ligase 1)
- PELI2 (pellino E3 ubiquitin protein ligase family member 2)
- PELI3 (pellino E3 ubiquitin protein ligase family member 3)
- RBBP4 (RB binding protein 4, chromatin remodeling factor)
- SARM1 (sterile alpha and TIR motif containing 1)
- SESTD1 (SEC14 and spectrin domain containing 1)
- SMAD2 (SMAD family member 2)
- SNRNP200 (small nuclear ribonucleoprotein U5 subunit 200)
- STT3A (STT3 oligosaccharyltransferase complex catalytic subunit A)
- TARDBP (TAR DNA binding protein)
- TICAM2 (TIR domain containing adaptor molecule 2)
- TIRAP (TIR domain containing adaptor protein)
- TLR3 (toll like receptor 3)
- TLR4 (toll like receptor 4)
- TNFAIP3 (TNF alpha induced protein 3)
- TNFSF9 (TNF superfamily member 9)
- TOLLIP (toll interacting protein)
- TRAF6 (TNF receptor associated factor 6)
- TRIM25 (tripartite motif containing 25)
- TUBA4A (tubulin alpha 4a)
- YTHDF1 (YTH N6-methyladenosine RNA binding protein F1)
- YTHDF2 (YTH N6-methyladenosine RNA binding protein F2)
- ZC3H12A (zinc finger CCCH-type containing 12A)
- ZC3H12C (zinc finger CCCH-type containing 12C)
